# focal facial dermal dysplasia 3, setleis type

Organism: Homo sapiens
Source: Harmonizome dataset OMIM Gene-Disease Associations
Set type: phenotype
Association: gene-phenotype associations by literature evidence for phenotype-causing gene mutations
Measurement: association by literature curation

Focal facial dermal dysplasia type III (FFDD3) is a rare focal facial facial dysplasia (FFDD; see this term), characterized primarily by congenital bitemporal scar-like depressions and a typical, but variable facial dysmorphism, which may include distichiasis (upper lids) or lacking eyelashes, slanted eyebrows and a flattened and/or bulbous nasal tip and other features such as a low frontal hairline, sparse hair, redundant skin, epicanthal folds, low-set dysplastic ears, blepharitis and conjunctivitis. (Orphanet Rare Disease Ontology, Orphanet_1807)

Genes (1):
- TWIST2 (twist family bHLH transcription factor 2)

Link: http://www.omim.org/entry/227260
